Bisindolylmaleimide I
Homo sapiens, Probes & Drugs

Targets (56):
- KCNH2 (potassium voltage-gated channel subfamily H member 2): biochemical pActivity 6.0
- MAPK14 (mitogen-activated protein kinase 14): inhibitor
- PRKD3 (protein kinase D3): cellular pActivity 6.6
- MAPK12 (mitogen-activated protein kinase 12): inhibitor
- MAPK1 (mitogen-activated protein kinase 1): inhibitor; biochemical pActivity 6.0
- PHKA1 (phosphorylase kinase regulatory subunit alpha 1): biochemical pActivity 6.15
- PRKCD (protein kinase C delta): biochemical pActivity 7.78
- PRKCG (protein kinase C gamma): inhibitor; biochemical pActivity 7.52
- MAPK8 (mitogen-activated protein kinase 8): inhibitor
- MAPT (microtubule associated protein tau): biochemical pActivity 4.72
- PRKACB (protein kinase cAMP-activated catalytic subunit beta): biochemical pActivity 5.7
- PDPK1 (3-phosphoinositide dependent protein kinase 1): biochemical pActivity 5.05
- CCNB2 (cyclin B2): biochemical pActivity 5.18
- CDK2 (cyclin dependent kinase 2): biochemical pActivity 4.99
- PIM1 (Pim-1 proto-oncogene, serine/threonine kinase): biochemical pActivity 7.57
- CCNE2 (cyclin E2): biochemical pActivity 4.99
- CCND1 (cyclin D1): biochemical pActivity 6.0
- CHEK1 (checkpoint kinase 1): inhibitor
- SGK1 (serum/glucocorticoid regulated kinase 1): inhibitor
- PRKACA (protein kinase cAMP-activated catalytic subunit alpha): biochemical pActivity 8.3
- PRKCI (protein kinase C iota): biochemical pActivity 5.46
- PRKCH (protein kinase C eta): biochemical pActivity 8.0
- ROCK1 (Rho associated coiled-coil containing protein kinase 1): inhibitor
- CDK4 (cyclin dependent kinase 4): biochemical pActivity 6.0
- PRKD1 (protein kinase D1): cellular pActivity 6.6
- AKT1 (AKT serine/threonine kinase 1): inhibitor
- GSK3B (glycogen synthase kinase 3 beta): inhibitor; biochemical pActivity 6.72; cellular pActivity 6.72
- SIRT1 (sirtuin 1): biochemical pActivity 4.64
- LCK (LCK proto-oncogene, Src family tyrosine kinase): inhibitor
- MEN1 (menin 1): biochemical pActivity 4.6
- CCNE1 (cyclin E1): biochemical pActivity 4.99
- PRKCQ (protein kinase C theta): biochemical pActivity 8.17
- SMN1 (survival of motor neuron 1, telomeric): biochemical pActivity 4.85
- PRKCE (protein kinase C epsilon): biochemical pActivity 8.18
- KMT2A (lysine methyltransferase 2A): biochemical pActivity 4.6
- PRKCZ (protein kinase C zeta): inhibitor; biochemical pActivity 5.24
- CDK1 (cyclin dependent kinase 1): biochemical pActivity 5.18
- TP53 (tumor protein p53): biochemical pActivity 4.6
- FFP: biochemical pActivity 4.05
- CYP1A2 (cytochrome P450 family 1 subfamily A member 2): biochemical pActivity 5.1
- RPS6KA1 (ribosomal protein S6 kinase A1): biochemical pActivity 6.21
- CCNB3 (cyclin B3): biochemical pActivity 5.18
- PFMRK: biochemical pActivity 4.62
- CCNB1 (cyclin B1): biochemical pActivity 5.18
- PRKCB (protein kinase C beta): biochemical pActivity 8.8; cellular pActivity 7.78
- LEF: inhibitor; biochemical pActivity 6.4; cellular pActivity 5.82
- LMTK3 (lemur tail kinase 3): cellular pActivity 9.88
- RECQL (RecQ like helicase): biochemical pActivity 4.55
- CYP2C9 (cytochrome P450 family 2 subfamily C member 9): biochemical pActivity 4.8
- SIRT2 (sirtuin 2): biochemical pActivity 5.04
- PRKACG (protein kinase cAMP-activated catalytic subunit gamma): biochemical pActivity 5.7
- TSHR (thyroid stimulating hormone receptor): biochemical pActivity 4.8
- MAPK11 (mitogen-activated protein kinase 11): inhibitor
- FTL (ferritin light chain): biochemical pActivity 4.47
- CYP3A4 (cytochrome P450 family 3 subfamily A member 4): biochemical pActivity 4.9
- PRKCA (protein kinase C alpha): biochemical pActivity 8.32; cellular pActivity 7.7
